Excitatory neuron, Amygdala
Mus musculus, CellMarker 2.0

Cell Ontology: CL:0008030
Papers: Extensive and spatially variable within-cell-type heterogeneity across the basolateral amygdala. eLife 2020 (PMID 32869744)
Tissue: Amygdala
Condition: normal

Marker genes (2):
- Slc17a7 (solute carrier family 17 (sodium-dependent inorganic phosphate cotransporter), member 7): experiment (PMID 32869744)
- Camk2a (calcium/calmodulin-dependent protein kinase II alpha): experiment (PMID 32869744)
